Organism: Drosophila melanogaster
Source: Gene Ontology annotations
Aspect: biological process
Evidence codes: ISS sequence or structural similarity

Genes annotated directly (1):
- CG1724 (uncharacterized protein): involved in, ISS

GO term: positive regulation of protein processing
Any process that increases the rate, frequency or extent of protein maturation by peptide bond cleavage.
Identifier: GO:0010954
Synonyms: positive regulation of protein maturation by peptide bond cleavage
Parent terms: is a positive regulation of proteolysis; is a regulation of protein processing; is a positive regulation of protein maturation
Regulates: positively regulates protein processing
